GO term: forebrain neuron fate commitment
Species: Danio rerio
Database: Gene Ontology annotations
Description: The process in which the developmental fate of a cell becomes restricted such that it will develop into a neuron that resides in the forebrain.
Identifier: GO:0021877
Parent terms: is a neuron fate commitment; part of forebrain neuron differentiation
Child terms with annotated genes: commitment of multipotent stem cells to neuronal lineage in forebrain (1)
Aspect: biological process
Evidence codes: IMP mutant phenotype

Genes annotated directly (1):
- axin1 (axin 1): acts upstream of or within, IMP PMID:9010204

Further genes annotated to more specific terms (1):
zdhhc16a
